Set: OVCAR8
Species: Homo sapiens
Database: Harmonizome dataset BioGPS Cell Line Gene Expression Profiles
Set type: cell line
Association: gene-cell line associations by differential expression of gene across cell lines
Measurement: gene expression by microarray

High expression (887):
DRC11, MED22, CEP164, GKN1, DDX51, ZC3H3, MARK2, OR7E19P, PIN1, PGGT1B, IL7R, RIMS2, IL36R, ABRAXAS2, PIGQ, GTF2H4, EFNB1, HYDIN, TAF6L, GPATCH1, TSPYL5, METTL16, CDIP1, TH, NEFH,
IQSEC3, FAM90A1, PLIN1, TBC1D31, SLC35A3, JPH2, HGH1, FBXL6, TRIO, DHX38, HSF1, CAMK2G, CSPP1, IGKV3-20, CTLA4, DCAF15, IRAK3, PWP1, TSSC4, MAEA, LSM12, KHSRP, NUFIP1, CCNF, TGM1,
CEP162, RTCA, EEF1E1, CLTB, SCN8A, FLNC, ATOH1, TELO2, RPL26L1, SYNCRIP, QTRT1, SEMA7A, TTK, ORC3, VDAC3, CABP5, SOX30, CLUH, CPSF1, OXSR1, UBE2J1, NMT1, THAP1, KIFC1, RAB35,
MCUR1, NCAPH, SEC24C, CAPZA1, LSM1, LARP4B, NSD1, SURF2, KLF6, RIPOR1, C12orf43, GRSF1, ILRUN, COQ7, PROZ, STAG3, BAG4, ANKRD1, KLF2, HSD17B1, ZDHHC18, CATSPERZ, SIM1, RASIP1, PTGER1,
PRSS21, GJC1, LHX6, AHDC1, RAB3B, TCP11, KANSL3, NKX2-1, CENPT, S1PR1, WARS2, MYO16, LPL, TMEM121, RFX1, BAK1, COX6A2, SPHK1, GLYR1, CDKAL1, TRIM58, LARP1, VAV2, ADCYAP1, CYB5R4,
MRM3, OPRK1, TUBB6, ASXL1, SLC7A6, G6PC2, CWF19L1, GTF2F1, SHH, UBE2V2, ACTN1, SLC25A21, OR1G1, REG3A, KATNB1, OTUB1, UBXN8, PGP, IFNA14, EXOC7, DNAJC9, XAB2, FOXN1, MBIP, TMEM185B,
POLR3B, DNTTIP2, PRRC2A, PKN2, ZNHIT6, PDE6A, RNGTT, RIC8B, COA7, DIAPH3, CORO1C, RAB40C, SAC3D1, MED17, CRK, KLRG1, PRKACA, SLC52A2, RRP9, MTNR1B, ADGRG3, INHA, CKAP2, DNAAF5, MKRN2,
PLVAP, NUDC, BTN2A1, SSR3, SIPA1L3, MORC2, WDR77, PPP1R14D, PTS, HMGA1, ANKRD17, CCR10, CLEC16A, MAGEL2, DPF1, NYNRIN, GABRG3, RTEL1, KISS1, DENND2A, BTRC, BRIP1, HSPB2, POLM, TEDC2,
LAMC3, AKT2, ATP6V0A4, VCPIP1, OR3A3, ERCC4, INPP4A, TAOK2, LIM2, P2RX2, NOL7, CDC37, PANX1, KIR2DS3, MRPL52, CLCF1, OR10J1, KLF8, HSPA4L, ZNF335, PTPN4, UBE2G1, BCAS2, IKBKB, NCLN,
HEATR6, DNASE1L2, CSNK2B, DNMT3A, CENPB, NOC4L, RELA, GCGR, FOXD1, CSTF2T, ADISSP, CKS2, PAK1IP1, PPP6C, PPP2CB, GFER, PLA2G2E, SNX15, H3C8, FHL2, BUB1, ATP2A1, TBL3, CCDC93, EIF5B,
QSER1, VARS1, A4GNT, MAK16, MEX3D, RPL8, PAFAH1B1, ARHGAP11A, CDV3, EIF3G, CNNM3, MAN1A2, SAV1, PICALM, EHMT2, SEPTIN8, PATZ1, RAD54L2, BAG6, CTSZ, INPP5K, KPNA1, SLC7A9, AMOTL2, PSME3,
RBM19, ABCF1, E2F4, ZFP37, LPAR3, ADAM11, ZKSCAN8, SPINK5, RHPN1-AS1, GEMIN7, DNALI1, MAP3K6, ABCB8, HSPA1L, CAND2, ZNF783, REC8, MX2, EPHB1, C22orf46P, ZNF250, NVL, FOXG1, FCN3, ANKFY1,
CELA3A, OXTR, PLK4, DLAT, DR1, KLHDC8A, LAMC2, PDLIM7, TAP2, KLHL1, PCDHA3, IFNAR1, POP4, IPO5, EED, BRF2, TPX2, EIF2S1, TUBB4B, MNS1, PSMD5, KPNA3, TRHR, NOS3, OPN1SW,
RANGAP1, FSD1, IL27RA, CHRNE, YWHAE, SLC16A1, H1-3, TAX1BP3, PPP2R2D, NEUROG3, MAPRE1, CHODL, PLCB4, MEN1, RALB, PPIF, PSMC3IP, IFT122, ERCC2, SLC12A4, PAOX, PA2G4, INPPL1, RIPK1, PI4K2A,
STXBP2, PUF60, FARS2, NCBP3, PHF1, SART1, CLPS, RPF1, ZNF473, B4GALNT1, KLHL18, RHBG, ETS1, GPT, PSRC1, MED25, ELAVL1, WWC1, SMURF2, KIF2A, PYCR3, RSBN1, SCYL2, CWC25, NMNAT2,
NKX2-5, PRDM13, DYNC2H1, HDAC5, MMP1, MT1M, GNAL, NCS1, MSLN, ZNF33B, P2RY2, HSF2BP, IL18, PRMT5, ODF1, RPA1, PITPNA, ACTC1, EPB42, ATAD2, RXRA, HIC1, UBE2C, TTC27, EZR,
SRY, DLGAP4, RXRB, ERCC3, GGA3, RPS10, NUP62, GNAI3, DNAH17, DLEU2, GNG5, GDAP2, PTK2, NFKB2, NUP93, FZD2, CDC7, MAGOH2P, SIPA1, ADRM1, CEP131, STK25, DCLRE1B, EMSY, KCNIP1,
BOP1, DUSP7, SNRNP25, WDR47, KMT5A, NSD3, RRP12, PLA2G2D, WDR6, URI1, KPNB1, TRIM26, PHACTR4, UBOX5, LUC7L, PPP2R5B, TEAD4, ACVR2A, PBX2, H3C6, RECQL4, ST3GAL2, PSMD9, CSDE1, CHRM4,
SPDL1, GINS3, PBX3, LYRM4, LMTK2, PPP1R11, CYTH2, ZNF507, BRSK2, TOX4, SOWAHC, CNTNAP1, RPS6KA4, DERL1, SEC14L1, SLITRK5, MAP2K7, TCEAL2, OTULINL, TRAIP, ATP2A3, RYR1, ZSCAN9, GABRA5, ORC1,
ZNF500, CDA, SUSD4, GPATCH3, ADRB2, MELTF, ELOVL2, MFAP5, ZNF835, CHRDL1, KLHL26, LRIG2, PITX1, DLK2, AEBP1, DDAH2, HS3ST3A1, ZNRD2, DLL3, H3C3, PLAC8, CDKL1, RABGGTA, PXN, RPP40,
SNAPC1, B4GALT5, PTPN11, PKMYT1, DDX10, MCM4, TMEM177, BAD, SMTN, NEU2, SLF2, DHODH, MPRIP, GPR157, REN, DUSP1, EEF1D, XCR1, ATP6V1D, RASL10A, RBM7, PPP2CA, LY6G5C, POU4F3, DPH5,
GPR137, LARS2, SSX2IP, CEP170, CHORDC1, UBA6, GIT2, SNRPC, CEPT1, RBM22, UAP1, TUBB3, NSFL1C, LRRC59, SHOX, INTS6, P2RY4, SLC25A3, TACR2, ANKRD6, GATAD2A, CLPB, REG1CP, PFKP, SYCP1,
OR2S2, TERF1, ARPC5L, ZC3HAV1, PDCD5, COPS7B, KAT6A, SEH1L, TRAF3, BMS1, C8orf33, CASR, ELL, RRS1, NRGN, GDF3, POP1, COL17A1, SPTLC2, RAMP2, ACTR5, PTBP1, SLC2A6, RDX, ZFTRAF1,
EXOSC4, GOLGA3, PSMB7, VN1R1, MKS1, SP1, SERPINF2, ATN1, NUP153, FXYD5, NEMP1, ZBTB32, DLGAP5, CS, ATP11A, YBX2, ABCA4, MNAT1, GIMAP5, ADARB1, INPP4B, TAC3, KRT83, DNAJB5, ABT1,
KCND1, SH2D2A, NCF2, RASSF1, SLC20A2, AP1M2, RAB15, LRRC8E, TNF, SYCP2, GDI2, PPP4R1, SUPT4H1, UTP3, EXOC5, UGT8, ZSCAN32, PTGES3, DGKQ, ASGR1, ANAPC1, SH3BP1, ANKLE2, LYZL6, FOSL1,
WDR37, PHTF1, TPM3, MRPS28, TBC1D12, CYB561D2, FSCN3, PTDSS2, FGFR1, ZW10, TAAR5, CACNA1A, MAP3K2, ZNF137P, CEP135, ZNF747, OBP2A, SAP30BP, OR7E47P, TSR3, TAF2, PIK3CB, TACC3, GLTP, MTMR2,
ARHGAP10, CUL5, POU4F1, SNHG14, CHST3, TRIM27, CHD8, TBX21, C1orf159, NSA2, JMJD1C, EGR2, GBX2, UBC, SMARCC1, SLC39A4, KCNK13, DSP, NPC1L1, NOS2, PRPF6, CTF1, PODXL, GFRA4, CRY1,
NDC1, ME3, CNOT3, IL32, GTPBP4, IFT56, SAP130, FKBPL, GREB1L, B9D2, MAPK8, PRPF4, CEP72, ABCC5, ADD2, GDF11, SLC25A23, FBLN2, INA, ABCA3, CHRNB1, RAB3D, FCHO1, SDAD1, AMH,
GNAZ, PAX1, GGT5, ARC, CCDC86, KRT13, LYRM2, ZBTB44, LHB, YWHAZ, RPP14, MRS2, RANBP9, RFC5, YIPF6, FHIT, GPR12, NEK1, LRRFIP2, CDC34, HLA-B, CCNO, SNX16, CCDC82, HMOX2,
OGFOD1, ATF7IP, GABRA4, TUBGCP2, BMP15, SLC31A2, TFCP2L1, IL22, TMPO, USP2, LCAT, TMEM222, APBB1, HNRNPAB, RAP1GAP2, PTDSS1, RPL3L, HSPH1, E2F3, GYPB, CCNA2, DBR1, WDR46, WDTC1, ARRB2,
RHOA, PFDN1, GPR3, TUBB, SLC26A6, TNFRSF12A, F3, HPX, F2, SAP30L, TPM2, MAPK1IP1L, KLHL35, RAD23B, CIDEC, STX11, CDK3, TCOF1, RORC, GPAA1, DDX18, BANF1, RRP7A, LAMA1, WDR48,
PALS2, RAD21, ARHGEF17, KIR2DL3, RABL3, DBF4, ATP5PB, G3BP1, PDCL, TFDP1, CTSW, RBM23, PSMB5, MTDH, GP9, AGRP, DGAT1, DDX19A, HGFAC, GNAI2, NXF1, GUF1, GSPT1, LHX1, USP5,
PODXL2, ILF3, WDR70, MAP2K2, ATF6B, FLT4, REEP1, HCP5, WNT5B, MARCHF3, HKDC1, H4C11, ARRB1, VAV1, PVRIG, ARMH3, YWHAH, PDE6G, MYOG, HSP90AA1, ZNF778, RANBP10, PLEKHA6, PRDM5, FOXB1,
NTN1, ACTR1A, RNF121, THSD4, PSMC5, EFNA5, RAN, GFRA3, CACNA1H, NET1, ARFGEF1, LRFN4, TRPM8, FAM163A, GAPVD1, RANBP3, TRNAU1AP, HHLA1, PIGR, NLGN3, PLPBP, GZMK, CENPA, HNRNPF, GRIP2,
YIF1B, FABP5, EMP2, KIR2DS5, NOTCH2, NKX2-8, SH2D3C, ATP2A2, PLK2, UGGT1, NOSIP, USP25, CYTH3, STIP1, MATN2, RAPSN, TUBG1, CDYL, SH3GLB1, SIKE1, FTCD, NAA40, SMARCA4, CSF1R, PTMS,
PARP2, PPP1R14B, TRIM33, FERMT2, MS4A1, IPO4, JPT1, HSPA1A, S100A2, RC3H2, OSBPL11, SLC17A9

Low expression (1718):
GP2, RGS11, IDH1, CCDC121, CACNA1I, ANXA9, APOA1, ZNF839, MUC4, S1PR4, CRADD, ZXDB, B2M, CES3, CYBB, IGLV3-19, GLRA1, GABARAPL2, ZNF14, COL16A1, DEFB1, MAN2A2, ELF3, EXD3, ETV7,
RPL28, C11orf21, TRAFD1, NCOA1, OAS1, UBB, SLIT1, NBAS, APOL3, RPE, MEGF8, DMBT1, DPM3, CASP9, MR1, COMMD3, CATSPERG, MPPE1, TRANK1, RPL24, UPK3A, ALOX5AP, ZG16, RUSF1, VEGFA,
SC5D, VPREB1, SMOX, MYCN, CYP2W1, ETV2, OBSCN, PSPH, TMEM204, RET, NTNG1, MST1L, COQ8B, HBZ, OPRL1, SAP18, N4BP2L1, PTAFR, FRS3, CHRNA2, OLIG2, NAT2, KRTAP5-8, GBP2, GRM7,
SOX5, IL12B, FAM3C, INVS, PRSS50, PDCD10, LPCAT1, EPHA1, MRPL24, CTSO, BAZ2B, VPS8, MIER2, HS3ST3B1, CD8A, MPC2, ZMYM5, ARHGEF10L, LANCL1, VGF, CRAT, FAT4, CBLB, CD46, HBP1,
NENF, SPG21, CCN5, SYT11, FBXO24, SPG11, LPGAT1, KLRK1, MIPEP, DNASE2, CRYGC, BBC3, POLR2J2, SLC2A4, TPSAB1, IGF2BP3, CHM, POT1, FAP, MANBA, PLEKHB1, KCNJ5, DEPP1, PCDHGC3, ECE2,
NT5M, SCARA3, PHOX2A, PURG, DNPEP, CCDC87, USP19, CX3CL1, NPFFR1, SLC6A3, TFAP2B, CFAP46, RHAG, TRIM45, NUDT2, CD248, TRAF3IP2, TMBIM4, PEX11A, GPR20, PMS2P3, TGFB3, ADGRF1, IL13, PIAS2,
HILPDA, JMJD7, METTL9, ZNF226, EDIL3, IRAK4, CEMP1, TTC38, SNHG20, MMP11, DDR1-DT, CCL16, PAN2, CHKB, LYRM1, RNF39, C2orf72, DRC3, SHOX2, SPOCK2, IFT88, AZU1, CNIH3, RINT1, ATP8A1,
MXRA5, GFM1, NFASC, TMT1A, ZNF611, LAX1, PIN4, MAPK11, ATRAID, CNPY3, TNNI2, PCYT2, LRRC17, KCNB1, PEX7, SENP7, ZNF440, VPS39, PGAP2, LRRC37A4P, MLLT3, SELL, KRT4, ZNF764, MICAL1,
CASP10, CPN1, CHD5, FGF9, VPS35L, SPINK2, CMC2, B4GALT7, RAB26, LOC100287387, SP140, NSL1, TAF1, LTC4S, DUS4L, TRIM29, SRPK2, SERF2, SLC22A13, ALDH3B1, H3C10, CD86, RBKS, PAPPA2, CPT1A,
PAPPA, CACNA1E, TRPM1, KCNAB2, TXLNGY, ZBTB11, ARL5A, TBC1D8B, SYN3, SYNE1, PCDHB8, MUC5AC, CYP27A1, TBC1D8, CEP112, PCNP, HSD3B1, IL10, TRAPPC6A, COL14A1, ASGR2, CSF3, KCNC2, RCOR3, ACP5,
GSTM5, ID2, SCRG1, ATP1A2, SIGLEC1, KIF1A, HRK, PRRG4, LOC646934, FRY, SLC18A3, HLF, ERO1B, SUGP2, KRCC1, LGALS14, HNF1A, TMCC2, ARSL, GNMT, PRPS1L1, SLC35E2A, NF1, VAMP4, IL13RA2,
ZNF160, MAPK4, GRIN2A, GCC1, ASPHD1, NAA38, LY6G6D, CUX1, TKFC, IRX4, ZNF345, ADH1A, HRG, DET1, ITIH4, DUSP26, KIAA0319L, ATMIN, AGA, DNAJB9, NIT2, RLN2, PLSCR4, ADAMTS9, NSG1,
RBM12B-AS1, CSF2RB, NARF, NSMAF, UBXN2B, RARB, RALGPS1, TFG, GPR153, ANK1, SIPA1L1, GRB10, COLEC10, CEACAM5, TBL1Y, CSH1, CACNB4, TLR5, DDIT4, GGTLC1, AFDN, GPR68, UST, PLCD1, ZNF175,
ACTA2, COL8A2, GP1BA, LAIR1, MMP7, TMEM187, SPAG4, LOC254896, KALRN, PTPRT, LOC100131510, GH1, ETAA1, SLC24A2, ARHGAP24, MAGI2, RB1, TKTL1, F2RL2, CACNA2D3, MAFB, LOC100507397, NDUFS1, HIVEP2, SPN,
DIP2A, GTF2H5, HTR1D, PPP1R17, TMEM168, FSHR, ONECUT2, ECH1, SYPL1, SEPTIN4, THRA, NF2, IRS4, KCTD3, FZD5, GHRH, SPARCL1, PMS2P2, ACADSB, AGTR1, NDUFB5, NDUFB1, BTBD2, PBLD, MIR622,
DAPP1, IGLV4-60, RXRG, FBXW10B, SNED1, BAGE, CHPF, SSR2, VSX1, SPDEF, AMACR, PMPCB, TRPA1, COX6B1, ZBED8, THAP3, RBM28, SSR4, RNF43, NADSYN1, CTNNA2, CMAHP, MFAP4, AOPEP, FCN2,
MSI1, NPL, ATRNL1, TSPAN7, STX17, KRTAP9-9, GPR4, GPD1, H2BC17, LPIN2, NUDT11, FGF14, PDCD1, ITPKB, SSTR1, ZNF467, PCDHA9, CCZ1B, ZFY, NDUFA5, NIT1, ANO2, ADAMTS7, ACHE, CYP21A2,
NYX, PRPF40A, SNAP25, NBEA, C21orf91, ACSL1, ZNF721, TERF2IP, MMP27, JTB, ZNF112, MAF, NLRP1, ACAP2, TBC1D5, NDUFA1, ASB8, KLF15, NHERF4, CUL9, EPM2A, HIF3A, CLIP4, HCG4B, FSCN2,
ACOT13, POM121L9P, FAM149B1, CAMKMT, NAMPT, TEX28, KIF13B, PODNL1, GUCA2B, HPR, RSRP1, CT55, LDB2, SLC2A11, COPB1, PLPPR3, COG5, PPP1CB, SND1, USE1, TMSB4Y, FLVCR2, BTN3A1, TRIM31, IL21R,
GUCA1B, WDR59, CSGALNACT1, TSPAN9, CH25H, CHN2, IMPDH1, PNLIPRP1, SNORA21, HMGCL, CCDC28B, ORC5, BABAM2, PARP6, IBA57, OR51E2, RAB28, CYSLTR1, FOXL1, GBA3, ALX3, KLK5, NR2E1, APOBEC3C, CXCL3,
CELA2A, CD1C, LGTN, ALPK1, GSTZ1, SLC34A1, CTSG, NDUFA13, RGN, ATP5MF, SIGLEC5, KLHL27, POLR2J, RNASET2, DOK1, RWDD2B, ALOX12, PNOC, STAMBP, PSMD7, LTB4R, GABARAP, PIGF, UBASH3A, EDA,
KARS1, SCAND1, RAB40A, APOD, VAMP1, GPR22, TOR3A, CASZ1, TAGLN3, FA2H, ARSF, CCDC70, MAPKAPK2, CHCHD2, ZNF222, HSD11B1, ARF5, UCP1, SIRT2, BMP3, KLHL24, ALDH3A1, HTN3, LOC79999, PELI2,
CYP11B2, APOBEC3A, COL4A3, LAMTOR2, DTX2P1-UPK3BP1-PMS2P11, HNF4A, ATP5F1A, ARPP21, FCGR2A, PGK2, CLDN11, SLC26A10P, IL1RAPL1, TOMM70, CYBC1, SLC7A7, CTPS2, POM121, AGGF1, BATF, RIPPLY3, GPR35, GC, GABRR1, OR2C1,
SDHAF1, CREBBP, GH2, DACH1, CDX4, ZNF277, CD82, SCN1A, INSR, GLYAT, PCK1, SRPX2, C10orf88, FLJ20712, HAUS2, FAM149A, INSM1, GNRHR, IGHV5-78, ENOSF1, PADI4, JAKMIP2, NOX3, APOC4, PDE4C,
CD96, MMP16, GPR45, KLK2, SND1-IT1, FXYD7, TMEM144, S100PBP, MYBPC1, TIMM50, PIKFYVE, VASH2, DNAJB14, HOXA3, TJP3, ELK4, FABP3, ELAPOR1, FLAD1, KLHL29, HLA-DOA, PGM5, HAX1, CAMK1D, CDKN2A-AS1,
ITGA8, KRTAP2-4, TAS2R13, MATK, PAQR5, SGSH, IL2RG, SLC6A2, HCK, DCLK1, DLD, CFTR, DENND4C, RPS20, VENTXP1, H2BC4, CYP3A5, GJB1, NR4A2, MFSD6, FGF3, C8orf44, MICU2, CD72, CPLX2,
SPATA7, FGR, IGKV1D-8, CD3D, HYAL1, DPY19L2P2, AMBN, LOC644450, CAPZA2, MCF2, COL5A3, TMEM242, ZNF394, ADAMTS8, DUSP4, PMS2P1, AQP5, DDIT3, EPS8L1, BMP8A, PCLO, TSKS, ATRX, ZBED2, DAB1,
XCL1, KCNJ6, NOX4, DRP2, TMEM151B, HTR1B, FRMPD1, IGHD, PRDM16, RAB33A, ACP3, SLC22A2, NIPSNAP2, ADIRF, ITPR2, DEFA4, TASL, SPON1, ARHGDIG, BPY2, ADGRF5, GPNMB, KRT84, LY6G6E, JPH3,
ART1, AGO4, BCL2L13, PDHA2, PRO2964, KCNQ1, PLA2G2F, REG1A, WDR11, PMCH, HOXD11, HAAO, ACSF2, PRMT8, TAS2R10, STAG3L4, FHL5, CLEC4A, NCSTN, XBP1, KCNS3, DLX6, ABCB4, SCN2B, ATP8B1,
FLCN, IZUMO4, PRKRIP1, GABRG2, OR7C1, H4C8, TBCCD1, SIX6, NPIPB3, MAN2B2, FGD2, MEGF9, DUX4L8, GABBR2, NTM, KCNF1, BTNL2, LPIN1, SASH3, TP53I11, EMILIN1, IRX5, SLC17A7, IGBP1, CLC,
LINC01565, PON1, SBSPON, TAX1BP1, PADI3, ACAA2, GRPR, EFCAB6, ANKRD7, IL22RA1, SYT12, GABARAPL1, ACSBG1, TDO2, SLC30A4, MXD1, TCTN1, PCDHB11, GPR50, TSSK1B, SMAD6, PRRG2, IMP3, NCR1, RPS27,
HR, AADAC, BMI1, DEFA6, GDNF, LRIT1, KLK6, ANKMY1, KCNQ2, DUSP21, GFRA2, BBIP1, SEMA3A, ADAT1, SELENBP1, CHST2, ARID5B, DKK4, SNTG2, KRT24, PPP2R5A, PECAM1, PHF21A, ANKZF1, LY6D,
SOX11, TNFRSF17, RBP3, NPVF, BCL2, DNAAF1, PDE8B, CD300A, CRYBA4, CCL25, NR4A3, RNF7, ZFAND6, PGF, ZNF550, SLC50A1, CAPN9, CA7, PDGFD, SH2D1A, TCF7, FBXW7, IL7, ICA1, FDPS,
GRTP1, FASTKD2, ICOS, MGA, MITF, NIPSNAP3B, RSPH6A, BTNL3, LAMP3, PSORS1C1, PCDHA10, HFE, LEF1, VAMP5, STRA6, ID2B, KIAA0087, C3orf36, INHBE, HPS4, SYNPO, TENM4, INTS14, EDA2R, ZNF350,
LINC00260, CHST1, CASS4, NR2F1, MAPRE3, ATP9B, HAND1, G6PC1, CACNA1C, SCTR, TYRP1, JAG1, PPIAL4A, MRPL57, SLC15A1, UPB1, ANGEL1, GARNL3, CRABP1, P3H4, RPL13A, RAB4B, HPD, PRKAA2, PRAMEF12,
PSTPIP2, ADAMTSL4, RGS5, RCN2, HSBP1, CLSTN2, CCN4, CCDC25, TMPRSS15, LOC100287590, TMEM80, MAP3K1, IPO13, HABP4, NR2E3, F13A1, MOSPD2, NXT1, PI15, SNRPB2, EPHA4, CFP, DAZAP2, KLF1, SLURP1,
KLKB1, C17orf75, PLEKHA4, MLNR, CDHR2, ROBO4, ASTN2, GIP, GLG1, TNN, HSD17B7, KRT35, ACVRL1, PRDM12, PAGE4, UNC119, LY6H, PVT1, SEMG2, DHRS9, VPREB3, PPIEL, SEMA6D, TM2D3, IFNW1,
ARL6IP4, ZNF814, LOC100127886, FRZB, RUFY2, ANOS1, ZBP1, PRR16, LTBP1, ULK4, MYLIP, H6PD, ZNF224, ASIC2, TFRC, GNAT2, ZNF44, MYOT, ZNF701, ANGPT1, ATP11B, ATP8B3, KLHL3, CELA3B, SSPN,
CMKLR2, SCT, HK2, CADM4, PP14571, BRINP2, NLGN4X, FAXDC2, IARS1, SPAG7, PRR34, SPAM1, IFI44L, LOC440792, C1orf116, S100P, ABCG1, TSHZ2, DKFZP434C153, LRRC36, NCF4, MSRB2, TRPV1, ASIP, ACYP2,
SNRPN, CDH18, SCGB2A1, BIN2, CADM3, S100A9, ABCC3, TMEM231, ITIH5, FAM174B, PHACTR1, SLC35E2B, MYH2, ASPN, SLC16A6, LIFR, ZSCAN2, PAEP, GRIP1, BUD31, KIAA0894, MAGEF1, FDFT1, RASSF8, PRKN,
ARL15, SERGEF, PLAC4, NKIRAS2, PSMD10, RAVER2, ESR2, LEFTY2, GMFG, ARHGAP25, CACNA1B, ENTPD1, TOX, ABCA5, GFI1B, ST8SIA3, ZMYM6, GRIN2B, AP3S2, ZFHX2, SSX5, FRMD4B, ROM1, PRKACG, DUX1,
FXYD1, CXCL10, KCNAB3, GIT1, SCGN, PIGC, SCN9A, DSCR4, HAS2, ETNPPL, PSMD4, SMYD2, APOBEC2, IGFBP5, AGBL2, NGFR, ATXN7L1, PKD1, GJB5, NRG2, DHX32, GDF9, GLS, OR2B2, RNF17,
SIRT4, SORBS2, STAT4, COL11A1, BTG4, EEA1, FRMD4A, OTOR, NSUN7, ATP8B4, LAMA2, ZNF343, SFTPA2, FAM120C, MDM2, GALNT3, CST4, MMRN2, WNT8B, PEX11B, MAML3, ST20, PGAM2, OR10H1, MYOM1,
NDUFB3, HCG9, MYF6, IQCC, S100G, SLC66A2, DDOST, TCN2, NRP2, KCNB2, SLC6A16, FLT3LG, FPR2, MCTP2, FURIN, MMUT, SLC22A6, EDN2, IFNA8, CNTN6, ADGRA3, LALBA, NLRP2, ZNF767P, SLC2A2,
MINDY1, ADH7, BTN3A3, TNFRSF25, SLC11A2, TNNC2, ORM1, ZIM2, VASH1, PDCD6, VPS13C, AGT, GRIA3, MATCAP2, ZMAT3, DCAKD, ACKR1, PDZRN3, CRLF1, GAL3ST4, FGF18, PRUNE2, HSPB7, LOC202181, CSRNP3,
CCL24, LINS1, PDK3, ADAMTSL2, GREB1, IL23A, SLC19A3, IL9R, MAP9, TM4SF20, NRL, MIA2, SLC38A3, AKR7A3, TNFSF13, IGSF9B, KBTBD4, MYO7A, TCL6, KIAA0509, TCP10L, NOCT, COPS6, MUTYH, CCR2,
VPS50, PPEF2, SUSD6, CRHBP, HCRTR2, TRPM6, MMP28, NRIP2, WFDC8, GLUL, ICAM4, BBS4, HNMT, RXYLT1, TTC39A, PDE7B, GPC5, CA5B, FANCL, MATN4, NARS1, ARNT2, ADAM2, FOXJ1, TPTE,
ETV3, DPP4, FABP6, CFDP1, CDK18, CNGA3, KLHL36, MORC3, IFIH1, RPL17, LFNG, TTLL1, ZBTB24, TEX11, SKIL, LMO7, GBA1LP, RNASE1, SPAG11B, MPPED2, MTM1, PTGS2, NOD2, OSGEPL1, IL3RA,
SOD2, ASAH1, ZNF365, TMEM254, SLC18A2, DLG2, DERA, AKAP10, FGF16, BBS10, LINC00597, GPR171, TFEB, NUDT18, IQSEC2, PRKAG1, SOCS1, GTF2H3, ITGB3, ALAS2, NPY5R, TRMT9B, CASP3, LINC00115, ZNF280D,
PSG1, PZP, PCDH11X, HLA-DOB, TF, PLAAT2, DSC1, RSL24D1, PKDREJ, ST6GALNAC4, TRPV4, TCN1, LENEP, MROH7, ZBED5, IARS2, TFEC, CEACAM1, FABP1, ARHGEF4, SHLD2, RNF186, AVL9, DBH, BCL2L11,
ISLR, SERP1, RIF1, LUM, MAGEB2, ACSL6, CNR1, DGKI, LDHAL6B, SHFL, RORA, S100A8, PLEKHO1, TP53TG1, VAX2, ST8SIA2, SUPT7L, KCNK3, SCAND2P, ST3GAL6, TMPRSS4, C5AR1, MAGEA5P, CYRIA, CPEB3,
TM6SF1, SCEL, PGK1, SLC49A3, GPR25, MTRF1L, RCAN2, DSPP, CDH7, MYBPH, LPA, ST8SIA4, TPSD1, CALML4, CLCN5, HIVEP1, CCL27, CALML3, MTCL2, PSMA2, FGA, LYRM9, DGUOK, SOX3, ALDH6A1,
CHGB, IL20RA, DYNC2LI1, ATP2B3, C11orf16, PPARA, PDX1, VSNL1, FMO6P, UGT2B28, NEK7, FXYD2, MEF2C, SLC37A1, FOXO3, NTRK2, TACR1, ATP6V1B1, LOC100506571, SLC17A4, ASMTL-AS1, SNTB1, UTP25, UPK1B, MASP1,
PPEF1, YY1AP1, OR7A10, MORF4L1, CFHR5, TTC17, TTTY2, CD1D, GPR52, ANGEL2, OXCT2, DIRAS3, KRT1, CALML5, PRM2, MAST2, HOXB5, KIAA0040, TSPAN8, GCG, GFAP, ASNS, SPRR2C, NDP, NOP14-AS1,
ZNF688, NEURL1, FEZ1, ZNF141, AKR1C4, ACSM3, GON4L, CRTAM, SLC3A1, USH2A, CHRNB2, LILRB2, SKI, VIL1, KLK15, NEFL, TLL2, DNM3, EDEM1, NOS1, PDE1A, EMX1, ZNF236, CSN1S1, GRK4,
CYTIP, OTUD3, NDUFAF5, TRAPPC11, EDNRA, HRH2, NUP58, IL5RA, KRT10, URGCP, RDH14, ACP1, ORAI2, POLR2J4, PALMD, TRIM66, CER1, MTMR10, COMMD10, GABRA3, ITPKC, CRACDL, CXCR6, TANK, LPAR1,
CCL23, ALPG, COL4A4, PLA2G4C, TNFRSF14, SSX7, FAM184A, OXLD1, VWA7, KRT32, ZNF423, VPS9D1, NSUN6, RBCK1, UTS2, NLGN1, CCL19, GUCA2A, TNFSF10, LOC441204, MYH7B, CYP39A1, GRM5, TRD, LOC441601,
EDAR, DDC, UBQLN4, CLCA4, FAAH, LILRB3, PROX1, KSR1, CDKN2B, PIPOX, MAPK3, FAM13A, ADAR, MTMR6, CEMIP, ARSJ, SLC10A1, GGA2, FLJ11292, ASAP1-IT1, CCDC68, PAX3, NTRK1, C1RL, RORB,
MINAR1, GPR37, RFPL1S, CERS4, PAX2, PIK3C2G, PDYN, LRRTM2, PDK1, ZNF492, MYO9A, PEX5L, ST3GAL1, GSG1, BICRAL, ANKRA2, COLQ, GABRR2, MMP24, FLJ13224, POM121L2, FBXL8, COX7A2L, GK, NCAN,
SCN4A, TM7SF3, MMP20, SCMH1, SMAD2, SRD5A2, PPCS, H3C7, TBC1D17, RBBP9, ACKR3, WWOX, ZMYND10, UGT2B17, DNASE1L1, KYNU, SYNRG, CTAG2, PDE5A, METTL22, NOX1, PIGN, PSG11, OR6A2, SERPINI2,
TRIB3, FCGRT, NFATC1, RAG1, BAALC, TRAPPC14, CRYBA2, AMELX, TYROBP, TP53TG5, LILRP2, DYRK1B, OR12D2, GPM6B, RAB40B, PDE6H, ZNF12, CD177, ZP2, SERPINF1, PCDHB12, RESF1, PSMC2, CNGA1, FOXC2,
LMO3, RPS6KA2, ANKRD55, EPN3, STAM2, LOC647070, LECT2, CTNNBIP1, APCS, IL1RAP, COX7B, UQCR11, COL8A1, KIAA1661, FGFR2, ANGPTL3, LIG3, ANKEF1, LOC100127972, PTPRN, AP4M1, CTRC, LUZP2, CD226, HCG4,
RNF13, IDS, TPGS2, SLC38A10, GPM6A, SULT4A1, WDR45, SMR3A, LYPD3, KRT16, CHRNA1, NAG18, OXT, RPS3A, VNN2, TNFRSF11B, ST7, IFNA2, GAGE1, MILR1, ALDH3A2, SLC38A2, TXNIP, SLC2A1, SLC27A3,
KLF9, MORC1, C2, FMO2, DBP, ADGB, EGF, CD164, IMPACT, LYPD1, KCNH2, CXCR2, GREM2, CYP4F12, PLD1, HOXB1, CHI3L1, ARHGAP32, IL18R1, RPS27L, HLA-DMB, VPS53, IGLL1, HAND2, DAAM2,
GABRA6, GRK1, PARP16, ZNF75D, BLVRA, PMP2, NINJ1, GABRB2, RETN, PGLYRP1, MYT1L, ERN1, PSG4, PRAMEF11, ITGB8, DDX25, EPHA3, TNK2, PFDN2, GASK1B, ADRB1, SPTLC3, ADAMTS6, TREML2, PDZK1,
CDKL2, CSRP3, NECAB3, BPNT2, HEPH, PROC, PARD6A, CCND2, THBS2, TMED3, SCRT1, FRK, SPATA31C2, GDF5, TLE3, DNAJC15, LYZ, BCL2A1, HCN4, ITFG2, IL17B, PMS2P5, IL26, PUS7, NLRP3,
BSCL2, KRT33A, LILRA5, GATA4, COLEC12, NMRK2, PSD3, CLEC7A, AKR1B10, CD14, CTSS, SLCO1B1, KRTAP1-1, AHR, SPOCK3, LRAT, SLC26A4, RHCG, ACKR5, MAP3K13, FZD3, ODAM, GNB1L, TUBA8, LAMA4,
BAZ1B, SLCO1C1, ZFP36, BMP7, FECH, FES, RS1, CUEDC2, ASIC1, GLP2R, DMP1, HESX1, ASTN1, SLC5A12, KLRD1, SCN11A, SOX1, UTF1, HLA-DQA1, MAGI1, TXNL1, MID1, CARD14, RPL12, NPR2,
HDAC4, MAGEC1, DGKB, EML1, PPY, SPRR3, HAMP, CXCL14, LCP2, PDE8A, HERC2P3, ZBTB7C, TMEM9B, PACS2, CNPY4, SYF2, SLC25A30, CCR6
